# neural plate border

Organism: Danio rerio
Source: FishEnrichr library Phenotype GeneRIF
Set type: genes linked to the term through PubMed papers that mention both

Genes (17):
- akt1 (AKT serine/threonine kinase 1)
- bmper (BMP binding endothelial regulator)
- foxd3 (forkhead box D3)
- lgr4 (leucine rich repeat containing G protein-coupled receptor 4)
- lgr6 (leucine rich repeat containing G protein-coupled receptor 6)
- lhx2b (LIM homeobox 2b)
- lhx9 (LIM homeobox 9)
- lrp5 (low density lipoprotein receptor-related protein 5)
- olig4 (oligodendrocyte transcription factor 4)
- pax3a (paired box 3a)
- prdm1a (PR domain containing 1a, with ZNF domain)
- snw1 (SNW domain containing 1)
- tcf7l1a (transcription factor 7 like 1a)
- tfap2a (transcription factor AP-2 alpha)
- zic2a (zic family member 2 (odd-paired homolog, Drosophila), a)
- zic2b (zic family member 2 (odd-paired homolog, Drosophila) b)
- zic3 (zic family member 3 heterotaxy 1 (odd-paired homolog, Drosophila))
